GO term: axonemal A tubule inner sheath
Species: Macaca mulatta
Database: Gene Ontology annotations
Description: A structural network of microtubule inner proteins (MIPs) located inside the lumen of the A tubule of the axonemal microtubule doublet that helps stabilize the A tubule.
Identifier: GO:0160111
Parent terms: is a cellular anatomical structure; part of A axonemal microtubule; part of axonemal microtubule doublet inner sheath
Aspect: cellular component
Evidence codes: IBA biological aspect of ancestor; IEA electronic annotation

Genes annotated directly (3):
- SPMIP8 (sperm microtubule inner protein 8): is active in, IBA; IEA
- SPMIP11 (sperm microtubule inner protein 11): is active in, IBA; IEA
- TEKTIP1 (tektin bundle interacting protein 1): is active in, IBA; IEA

Genes annotated directly: is active in, IEA (22):
- CFAP107 (cilia and flagella associated protein 107)
- CFAP161 (cilia and flagella associated protein 161)
- CFAP68 (cilia and flagella associated protein 68)
- CFAP95 (cilia and flagella associated protein 95)
- CIMIP2A (ciliary microtubule inner protein 2A)
- CIMIP2C (ciliary microtubule inner protein 2C)
- DUSP21 (dual specificity phosphatase 21)
- EFCAB6 (EF-hand calcium binding domain 6)
- EFHB (EF-hand domain family member B)
- EFHC2 (EF-hand domain containing 2)
- MNS1 (meiosis specific nuclear structural 1)
- NME7 (NME/NM23 family member 7)
- PIERCE1 (piercer of microtubule wall 1)
- PIERCE2 (piercer of microtubule wall 2)
- RIBC1 (RIB43A domain with coiled-coils 1)
- RIBC2 (RIB43A domain with coiled-coils 2)
- SPAG8 (sperm associated antigen 8)
- SPMIP6 (sperm microtubule inner protein 6)
- SPMIP9 (sperm microtubule inner protein 9)
- TEKT2 (tektin 2)
- TEKT3 (tektin 3)
- TEKT5 (tektin 5)
